Organism: Homo sapiens
Source: Rat Genome Database disease ontology annotations
Evidence codes: IAGP association of genotype and phenotype

Genes annotated directly (1):
- PEX5 (peroxisomal biogenesis factor 5): IAGP from ClinVar; IAGP from OMIM; IAGP from ClinVar PMID:10462504; 7 more

Disease: peroxisome biogenesis disorder 2B
A peroxisomal biogenesis disorder that has material basis in homozygous mutation in the PEX5 gene on chromosome 12p13.3.
Identifier: DOID:0080622
Synonyms: PBD2B
Parent terms: is a autosomal recessive disease; is a peroxisomal biogenesis disorder; is a adrenoleukodystrophy
